# dendrite (GO:0030425)

Organism: Caenorhabditis elegans
Source: WormEnrichr library GO Cellular Component GeneRIF Predicted zscore
Set type: genes predicted for the term from their co-expression with genes already linked to it

Genes (200):
unc-6, Y43F8C.3, mig-10, F14B8.5, unc-10, dys-1, slo-1, vab-3, Y39G10AR.11, bam-2, fmi-1, cdh-9, unc-51, unc-80, exc-7, bug-1, rbf-1, sma-9, ceh-6, syd-9, unc-16, daf-19, rig-1, sad-1, gfrl-1,
ddr-2, unc-103, tln-1, F33G12.6, jnk-1, dep-1, unc-13, max-1, Y73F8A.5, nlr-1, unc-115, cfi-1, nep-21, jac-1, tpa-1, syg-1, F32B5.7, zfh-2, Y54G2A.26, unc-9, ctbp-1, T28D6.4, gbb-1, ptp-3, C11E4.6,
ptp-1, myrf-2, plc-1, madd-2, rpm-1, C14A11.2, F25F8.1, gpa-7, syd-2, lrch-1, magi-1, wdfy-3, nab-1, zoo-1, apl-1, dip-2, Y64G10A.7, ddr-1, Y67D8C.9, zfp-1, F28E10.1, rgs-6, hlb-1, madd-4, kpc-1,
R03H10.2, jph-1, lin-59, lgc-39, rga-9, unc-41, acy-1, che-12, unc-5, cdh-1, hst-3.2, attf-4, K09F5.6, shn-1, F26F12.3, abts-3, dlg-1, F07A5.4, F46H5.4, cdh-3, dgk-1, frm-3, fmil-1, crb-1, aex-3,
gogo-1, egl-30, rhgf-1, sax-3, H10E21.5, W03G11.4, spv-1, hif-1, pitp-1, unc-83, miz-1, F54E4.3, nrx-1, agr-1, lev-10, plx-2, pag-3, set-19, ZK287.1, scd-1, mapk-15, qui-1, unc-53, egl-19, ephx-1,
C29H12.6, F54C8.6, jmjd-3.1, lin-14, unc-36, cpna-5, C35E7.4, tag-278, unc-73, C34F6.10, che-2, syd-1, H11E01.3, stn-1, F42C5.9, daf-3, toca-1, F10G8.8, ttx-1, jip-1, mig-38, unc-14, egl-2, clc-8, lin-17,
ncam-1, ldb-1, lrk-1, ajm-1, B0198.3, zag-1, unc-79, lad-2, F10E7.9, unc-18, inx-1, rsf-1, spc-1, ZK265.7, cla-1, mig-39, mpz-1, aat-3, fln-2, gpb-1, ccb-1, chts-1, atgp-1, cutl-26, cest-19,
unc-44, unc-2, rrc-1, unc-104, apa-2, unc-70, tub-2, egl-10, che-3, klc-2, unc-33, ttyh-1, sup-37, grdn-1, ten-1, wdr-62, F47G4.4, C02B10.3, F11D5.1, unc-86, K05F1.6, igcm-1, rig-3, alg-1, syg-2
